Gene list: PMC2699904__F8
Species: Homo sapiens
Database: Harmonizome dataset PFOCR Pathway Figure Associations 2023
Description: Schematic showing inter-relationships of clustered genes associated with fatty acid, lipid and lipoprotein homeostasis based on differentially-expressed genes identified in lacrimal glands of C57BL/6.NOD-Aec1Aec2 mice (Pathway Figure Optical Character Recognition, )
Study: PMC2699904
Link: https://pfocr.wikipathways.org/figures/PMC2699904__F8.html
Set type: pathway

Genes (11):
STAT3, APOA1, ABCA1, PMVK, ACAT2, FDFT1, SQLE, SOAT1, PEX19, ACAT1, LSS
